Gene set: hyperphagia
Species: Homo sapiens
Database: Harmonizome dataset GeneRIF Biological Term Annotations
Set type: biological term
Association: gene-biological term associations from literature-supported statements describing functions of genes
Measurement: association by literature curation

Genes (10):
GHRL, INS, PCSK1, NPY, GCG, SNCAIP, PYY, GH1, SIM1, BDNF
